Immune dysregulation-polyendocrinopathy-enteropathy-X-linked syndrome ORPHA:37042
Homo sapiens, Enrichr library Orphanet Augmented 2021

Set type: genes associated with a disease
Resource: http://www.orphadata.org/

Genes (101):
CCR12P, CCR7, CD2, CD247, CD27, CD28, CD3D, CD3E, CD40LG, CD5, CD6, CD7, CTLA4, CXCR3, CXorf65, FASLG, FCMR, FLT3LG, FOXP3, FTH1P22, GPR25, GZMA, GZMB, GZMH, GZMK,
GZMM, ICOS, IGFLR1, IL2RB, KIR3DL2, KLHDC7B, KLRB1, KRT72, LAG3, LAT, LCK, LTA, LTB, MAP4K1, MSX2P1, NCR3, NKG7, NLRP6, PDCD1, PRF1, PTPRCAP, SEPTIN1, SH2D1A, SH2D2A, SIRPG,
SIT1, SLAMF1, TBC1D10C, TBX21, TIGIT, TNFRSF4, TRAC, TRAT1, TRAV10, TRAV14DV4, TRAV16, TRAV17, TRAV18, TRAV19, TRAV2, TRAV20, TRAV21, TRAV22, TRAV23DV6, TRAV24, TRAV25, TRAV27, TRAV29DV5, TRAV3, TRAV30,
TRAV34, TRAV35, TRAV36DV7, TRAV39, TRAV4, TRAV40, TRAV41, TRAV5, TRAV6, TRBC1, TRBV13, TRBV14, TRBV15, TRBV18, TRBV19, TRBV2, TRBV27, TRBV30, TRBV9, TRDV1, TRGV10, UBASH3A, WAS, XCL2, ZAP70,
ZNF683
